Organism: Homo sapiens
Source: KEA3, GTEx.coexp library
Content: genes co-expressed with the kinase across GTEx samples

Co-expressed genes (300):
ABHD13, ABRAXAS2, ACSL4, ADAT1, ALG11, ASB7, ASXL2, ATAD2, ATF1, B4GALT5, BAZ1A, BRF2, BZW1, C10orf88, C18orf21, C3orf38, C8orf76, CBX3, CCDC117, CCDC126, CCDC18, CCDC59, CCDC77, CCNJ, CCNT1,
CCT5, CDC40, CDC5L, CDV3, CEBPZ, CENPL, CEP350, CHAC2, CHUK, CLP1, COG8, COPS3, CPSF2, CPSF3, CRNKL1, CSTF1, CTR9, CUL2, CYREN, DCAF10, DCAF13, DCUN1D5, DDIAS, DDX28, DDX59,
DENND4A, DHX36, DIS3, DNAAF2, DNAJC14, DNAJC2, DNTTIP2, DPM1, E2F3, EFTUD2, EIF2S1, ENTPD1-AS1, ERCC4, ERI1, ESCO1, EXOC8, EXOSC3, EXOSC9, FAM114A2, FANCM, FASTKD3, FASTKD5, FHIP2A, FIP1L1, GABPB1,
GART, GBE1, GEMIN2, GNL2, GNL3L, GPN3, GTF2E1, GTF2H2C, GTPBP4, HARBI1, HAT1, HAUS2, HAUS6, HAUS8, HDIP1, HMGXB4, HSPA14, INTS12, INTS13, IREB2, KATNA1, KBTBD4, KIAA0586, KIAA1586, KPNA1,
KPNB1, KRR1, KTI12, LACTB, LCORL, LIPT2, LLPH, LRIF1, LRR1, LSM12, MAD2L1BP, MCM8, MCPH1, MED1, MED13, MED7, MEMO1, MOCS3, MRPL44, MTDH, MTFR2, MTPAP, MYNN, NAA15, NAA35,
NAF1, NANP, NEDD1, NEU3, NFATC3, NGLY1, NIPA2, NOC3L, NOL10, NOL11, NPAT, NR2C2, NRDC, NT5C3A, NUDCD1, NUFIP1, NUP153, NUP37, NUP88, OIP5, PATL1, PCGF6, PCNX1, PGBD4, PHF20,
PIGBOS1, PLAA, POLD3, POLK, POLR1B, POLR2B, POLR2D, PPHLN1, PPM1D, PPP2R3C, PPP3CC, PPP4R2, PRKAR2A, PRPF18, PRPF40A, PSMA1, PSMA2, PSMA3, PSMA4, PSMA5, PSMA6, PSMC1, PSMD11, PSMD12, PSME4,
PSPC1, PTRH2, PYROXD1, RAMAC, RBM15, RBM27, RBM7, RIC1, RIOK1, RIOK2, RMI1, RNASEH1, RNF139, RNGTT, RPAP3, RPP38, SASS6, SCAF11, SCYL2, SEC24A, SFR1, SH3GLB1, SHOC2, SHQ1, SLC30A6,
SMAP1, SMCR8, SMG1P6, SMNDC1, SNAP23, SNIP1, SNW1, SOCS4, SPPL2A, SPRTN, SPTY2D1, SRFBP1, SSH2, SUZ12, TAF2, TAF5, TANK, TBC1D15, TBP, TCEANC2, TFAM, TFB1M, TFB2M, TFIP11, TGS1,
THAP1, THUMPD3, TIGAR, TIPIN, TIPRL, TLK2, TMED5, TMEM185B, TMEM202-AS1, TMF1, TNPO3, TOPBP1, TOPORS, TP53RK, TPP2, TRAPPC2B, TRIP12, TRMT10C, TRMT1L, TRMT6, TRNT1, TSR1, TTI2, TWNK, TYW2,
UBE2D3, UBL7-DT, UBR5, UFD1, URB2, USP1, USP10, USP25, USP32, USP37, USP38, USP8, USP9X, UTP23, UTP4, VCPIP1, VPS26C, VPS33A, VRK2, WAPL, WBP11, WDCP, WDR3, WDR43, XRN2,
YME1L1, YTHDF3, ZBTB6, ZCCHC10, ZFAND6, ZNF100, ZNF124, ZNF143, ZNF155, ZNF264, ZNF267, ZNF280C, ZNF35, ZNF383, ZNF557, ZNF570, ZNF597, ZNF654, ZNF669, ZNF670-ZNF695, ZNF765, ZNF778, ZNF79, ZNF805, ZRANB3

Kinase: TBK1 (TANK binding kinase 1)
